Kinase: PRKACB (protein kinase cAMP-activated catalytic subunit beta)
Species: Homo sapiens
Database: KEA3, mentha library
Content: binding partners from mentha

Interacting proteins (65):
ACVR1B AKAP1 AKAP11 AKAP14 AKAP5 AKAP7 AKAP9 AP2M1 APPBP2 ARFGAP1 AVPI1 BMP1 CBFB CCNL2 CDC37 CDK5RAP2 CEP170P1 CEP43 CSNK2A1 DCAF7 DCLRE1C DFFB DNA2 DYNLL1 DYRK1A
ETFB FKBP5 FLNA GPR161 GSK3B HSP90AA1 HSP90AB1 KIFBP KLHL28 MAPRE1 MLF1 MRPS15 NAPG NGFR NPAS1 PDE4DIP PER1 PITX2 PKIA PKIG PRKACA PRKACG PRKAR1A PRKAR1B PRKAR2A
PRKAR2B RABGGTB RAPGEF5 RCAN1 RPE RPL27A RPS6 RYR2 SPP1 TALDO1 TNP1 TNP2 TRAP1 VAPA VAPB
